familial hyperaldosteronism II
Caenorhabditis elegans, Alliance of Genome Resources disease annotations

A familial hyperaldosteronism characterized by hypertension due to increased aldosterone, often with hypokalemia that has material basis in heterozygous mutation in the CLCN2 gene on chromosome 3q27.

Identifier: DOID:0061249
Synonyms: Familial Hyperaldosteronism, Type II; FH II; HALD2
Parent terms: is a autosomal dominant disease; is a familial hyperaldosteronism
Evidence codes: IEA electronic annotation

Associated genes (3):
- clh-4 (Chloride channel protein): implicated via orthology, IEA based on Clcn2 (Mmu); IEA based on CLCN2 (Hsa)
- clh-3 (Chloride channel protein;Chloride channel protein clh-3): implicated via orthology, IEA based on CLCN2 (Hsa); IEA based on Clcn2 (Mmu)
- clh-2 (Chloride channel protein): implicated via orthology, IEA based on Clcn2 (Mmu); IEA based on CLCN2 (Hsa)
